Gene list: rhombomere 4 development (GO:0021570)
Species: Danio rerio
Database: FishEnrichr library GO Biological Process GeneRIF
Set type: genes linked to the term through PubMed papers that mention both

Genes (13):
cxcr4b, cxcr7, egr2b, gli2a, hoxb1a, hoxb4a, med12, pcdh19, ppp1r14aa, prickle1b, rest, spry4, vangl2
